GO term: actinin binding
Species: Canis lupus familiaris
Database: Gene Ontology annotations
Description: Binding to actinin, any member of a family of proteins that crosslink F-actin.
Identifier: GO:0042805
Synonyms: capZ binding
Parent terms: is a cytoskeletal protein binding
Child terms with annotated genes: alpha-actinin binding (20)
Aspect: molecular function
Evidence codes: IBA biological aspect of ancestor; IEA electronic annotation

Genes annotated directly (1):
- CSRP3 (cysteine and glycine rich protein 3): enables, IBA; IEA

Genes annotated directly: enables, IEA (5):
CSRP1, CSRP2, PKD2, RELA, TTN

Further genes annotated to more specific terms (18):
A0A8I3QB47 CACNA1D DAG1 DBN1 KCNA5 LDB3 MAGI1 MYPN NRAP PDLIM1 PDLIM2 PDLIM3 PDLIM4 PDLIM5 PKD2L1 RARA SYNPO2 XIRP2
